# Hypoplasia of the pituitary gland

Organism: Homo sapiens
Source: Enrichr library DisGeNET
Set type: genes associated with a disease
Resource: https://www.disgenet.org

Genes (19):
SIX6, FGFR1, PROKR2, PITX2, GLI2, SOX3, IGHD, SLC20A1, PRL, TBX3, LHX3, ARNT2, LHX4, OTX2, POU1F1, SOX2, HESX1, GHRHR, PROP1
